Transcription factor: FOXO6 (forkhead box O6)
Species: Homo sapiens
Database: ChEA3 tissue library, retina
Content: genes co-expressed with the factor in samples of this tissue

Co-expressed genes (300):
NISCH, ZNF687, LMO1, KLHL29, CREB3L4, EPHA8, COL16A1, GALNT13, OLFML2B, MPRIPP1, KCNF1, PDZRN3, TSPAN9, CCDC60, SLC10A4, INHBB, PLPP5, CNKSR1, CRABP2, PPOX, TRIM60P18, MST1, MYCL, OTX2, ACRBP,
MMP21, MARCHF8, NHSL1, PRRT4, LDB1, LEMD1, RP4-740C4.5, MINDY4, TMEM201, RP11-611L7.2, NYNRIN, DCHS1, RASGEF1B, LRRC70, SLC29A3, SLC6A3, LOXL4, PLEKHA7, FBXO10, STK32B, SETDB1, ARMH1, MDFI, ROR2, SLC22A23,
BRF2, KIF21B, AC011290.5, KRABD1, GAS1, NEUROG1, ZKSCAN4, IGSF9, OR9K1P, GALT, FAM184B, CIMIP2C, POLR1H, ZBTB5, RP11-108M9.5, PLXNB1, AP4M1, TEX22, RSL24D1P1, SDHAP3, GARNL3, CD27, GPHRB, HMGB1P35, DEUP1,
ZKSCAN7, ZNF691, AMER2, LYSMD1, ZNF189, ME3, EML4, SIRT4, ST6GALNAC3, TMEM260, COQ4, TIAM2, DXO, RP11-174C7.3, TMEM216, WDR33, COMMD3, SLC6A15, MMD2, GADD45G, RPL12P30, ZNF3, RP11-815J4.6, PHB1P4, INTS9,
HES6, ABCC6P1, USP19, ASPRV1, POMT2, SMIM20, RBM15B, GRIK3, YAE1, BEST4, USP21, ASCL1, SLC35A1, GPSM1, NRARP, PLPPR1, SOX4, IL11RA, AK3P3, ZNF140, NECTIN1, RP11-136C24.3, TAL2, ACTR8, EFCAB7,
WDR6, CEL, ASTE1, SLC25A29, ZSCAN16, RPL13AP17, ACMSD, ZNF454, GUSBP3, PCDHGB3, RP11-62H7.2, IGSF9B, ZNF517, SEPSECS, NSUN7, SCNN1D, NEUROD4, ANKRD16, ADGRA3, RPL30, MAB21L1, RPRM, GCK, KCNK3, RPS27,
AC006042.8, MAML1, ENO4, RP1-13D10.3, ZNF692, LCORL, ASPN, ING4, FAM110B, CABP2, ARL9, MRPS25, SAP18P2, RP11-467H10.1, RP11-104G3.2, CRACD, SLCO5A1, ARHGEF19, CHAT, ARHGEF10L, PTPRZ1, EPHB2, RPL18P10, PRDM1, SEMA4G,
DIPK1B, UNCX, KRT18P63, EIF2B5, RP1-97D16.1, RPL12P25, CMTR1, MVB12B, RP11-215G15.4, ZNF138, RPL7, RBM4, STX6, RP11-476C8.2, GS1-304P7.2, RP11-203F10.1, TRIM13, PCDH17, ATP8A1, ENOX1, ABCD4, RIOX2, FGF17, RNF2P1, ZNF438,
ZBTB48, C1orf226, LRRTM2, CTAGE3P, PROKR1, IL17RB, RNF122, TMEM177, ZNF704, EIF2B4, GLDC, PRUNE1, BEND4, RPS4XP16, RP11-311B14.1, ZSCAN23, WASH2P, ACTG1P18, ZBTB26, SLC19A2, RP11-974F13.1, RP11-1036F1.1, RP11-606P2.1, LHX3, RP11-480I12.2,
CRIP3, RIMBP2, STRADB, ZBTB18, SPATA31H1, RP11-367O10.1, BMP8A, RP3-465N24.5, RP11-488L18.3, LRATD1, TLE3, ZBED8L, IP6K2, KLHL31, DCP2, DGLUCY, ANKRD31, TAS2R20, RP1-283E3.4, RPS3A, FUT4, ABHD14A-ACY1, CYP7B1, RP11-174C7.1, GS1-304P7.1,
TMEM132B, STON1, AC094019.4, RP11-573M3.3, TBC1D14, ILDR2, AMOTL2, RP11-87O11.1, TTC23L, AC024937.6, ZNF513, KLHDC10, RP11-159H10.4, RASA4CP, LRP5, OR7E14P, ZNF879, SCTR, GDPD4, ST6GALNAC4P1, DENND2A, LHX2, SOX14, RP11-500K19.2, TSPAN11,
GPR27, WDR91, CEP68, RP11-281O15.7, IGDCC4, NOTCH1, AKR7A2P1, TMEM198, RSPO2, PRTFDC1, CCR9, EQTN, MSTO2P, ZNF76, C10orf105, NPRL2, OSBPL9P4, CDH12P2, POMT1, AC068134.10, RPL30P7, ATF7IP, RP11-423F24.3, FAM193B, AC069282.6
